Disease: cataract 4 multiple types
Species: Mus musculus
Database: Rat Genome Database disease ontology annotations
Description: A cataract that has material basis in heterozygous mutation in the gamma-D-crystallin gene (CRYGD) on chromosome 2q33.
Identifier: DOID:0110234
Synonyms: CACA; cataract 4; cataract 4, multiple types, with or without microcornea; CCA3; congenital blue dot type cataract, 3; congenital cataract, cerulean type 3
Parent terms: is a autosomal dominant disease; is a cataract
Evidence codes: IAGP association of genotype and phenotype; ISO sequence orthology

Genes annotated directly (1):
- Crygd (crystallin, gamma D): IAGP from MouseDO; ISO from OMIM
